# RAP211 binding targets (part 2 of 2)

Organism: Arabidopsis thaliana
Source: Plant Cistrome DAP-seq (O'Malley et al. 2016)
Assay: DAP-seq on PCR-amplified, unmethylated leaf genomic DNA
Peaks: 13638
Target rule: peak summit from 1,000 bp upstream to 200 bp downstream of the gene start

Genes with a peak near their start, continued:
AT1G03830, AT5G08460, ENODL17, AT2G20920, MKK5, FBA1, PIP1;5, ARLA1D, HOT5, AT3G17460, AT5G09770, CYP76C6, AT3G59640, IDH1, NTMC2T5.1, RPT3, FZR3, SWEET4, AT1G35516, AT2G14255, AT5G20170, AUG1, DSPTP1, VIP5, AT4G14450,
AT1G09730, AT1G12510, AT3G48490, MYB7, GLYI8, AT3G25480, ERF53, AT1G77890, AT5G40190, AT1G62420, HIT1, AT4G03290, CLPS3, 3BETAHSD/D2, AT1G78620, STE1, AT2G16016, AT5G07730, AT5G51500, AT4G26680, AT2G16955, HK1, LrgB, FQR1, AT3G04170,
MT1A, AT2G14880, TON1B, SS3, HB-8, AT2G27360, AT5G16420, BGAL17, ALDH5F1, AT4G32105, AT3G50682, PAB4, AT4G01671, AT5G16380, TUA5, BSK11, AT2G45600, AT5G54460, AT2G25964, SEC15B, AT3G49100, IMD3, SAG21, SIRB, PDH-E1 ALPHA,
AT3G14060, AT1G74140, AMT1;3, AT5G17750, AT1G74055, AT2G24395, ELO3, AT3G44070, AT2G31990, MRL1, AT2G35640, G3Pp4, EMB2745, CRF12, AT1G51200, AT2G01480, AT1G78172, SMAP2, AT2G01021, TIC40, AT1G23935, TMM, AT4G39345, AT5G61090, AT1G09200,
AT5G11880, AT3G44400, AT3G63400, CAK1AT, CRK26, AT2G44175, AT5G32450, AT2G40760, HEXO3, AT4G37830, AT1G10660, MIR416, AT3G19630, AT1G06730, Cand7, AT3G20430, AT2G24205, AT2G14378, ERF3, AT4G12370, AT1G19086, AT3G17670, AT5G65520, CRK16, AT1G56233,
HMGB1, GAMMA-VPE, AT3G04650, AT1G55675, AT1G20420, AT5G07400, AMSH1, AT3G08930, AT5G16235, AT4G00500, AT1G10770, AT1G35190, AT1G20310, AT1G33950, AT4G26040, AT5G38460, AT2G43640, AT5G40860, AT1G78030, ARV1, AT3G18720, FAR8, HDT4, BGLU25, AT5G12190,
AT5G52130, AT3G27900, AT1G06590, AT1G45100, PUP10, AT4G02550, AT2G16450, AT1G54575, AT2G17972, AT2G24330, ACS7, AT5G40520, AT1G31990, AT5G24000, AT3G03270, ALG12, AT1G70650, SDR5, GTE6, PYM, CYTC-1, FNR1, AT5G19270, mtLPD1, UBQ1,
AT3G41768, AT5G26330, AT5G18840, UBQ10, AT5G52840, BBX21, AT3G43432, AT3G13280, AT4G14020, AT3G52320, PARC6, AT1G71420, SK16, AT5G65000, AT3G02590, PSF1, RH36, AT5G11560, AT1G64010, PIP2;5, AT5G16090, AGL15, AT4G24860, MIR848, AT3G16200,
MAP2A, AT2G13440, AKR2, AT2G26160, AT2G14846, AT4G18650, MEMB11, PFK2, AT4G28670, AT3G15200, AT2G42270, ARF2, cPT1, AT5G15300, AT5G40570, ENOC, AT4G38140, NMT1, CSI1, FRS6, NAC089, AT2G05632, AT5G57567, AT4G11655, TRH1,
AT1G06380, AT1G11572, AT4G14226, AT2G47380, AT2G02730, AT5G44585, Fes1C, AT1G26240, AT2G47340, AT5G65615, GS1, MPK4, ASHR2, AT4G10465, AT1G21000, AT3G49000, CCR4, AT5G45220, AT2G20440, AMR1, VDAC1, AT5G57760, AT5G66564, AT5G60460, AT2G01023,
AT1G72530, PUB17, AT5G18525, AT5G22540, EYA, GSTT3, AT1G56020, FRS9, AT2G28090, AT5G06220, AT1G49790, PHT3;3, OTP43, AT3G11950, AT1G02710, AT4G37280, AT5G27790, LHCB2.1, AT5G51090, AT1G72800, CSN5A, AT2G16340, AT2G05830, HVA22K, ZCF125,
AT2G44040, ALN, IAA11, AT4G15050, AT3G58330, AT2G33550, AT3G01860, FASS, AT2G03667, AT3G57030, AT2G47850, NFU2, MED31, AT3G41761, FNR2, Cand2, EDA3, RPL16A, AT3G19610, AT1G28900, AT1G72290, HA7, SMC3, WVD2, AT3G15290,
AT4G33100, CBL1, AT5G15510, AT4G35690, SVR3, YLMG2, AT3G12340, AT3G47940, NIMIN-2, AT4G27580, TOP1BETA, PAP23, AT4G19190, INO80, ROPGEF12, MAGO, AT1G67700, AT3G58440, GNC, SPHK2, PHOT2, KDTA, AT4G14310, PIPK11, ZW9,
RALF1, AT5G14720, SRG1, RPA32B, AT2G41760, AT3G06710, AT2G47360, RHD3, AT1G53550, AT1G19240, IDD1, PRORP3, AT3G09250, AT4G13440, AT1G09176, UMAMIT9, AT1G78890, RPB5E, AT1G01570, AT3G59880, GATL2, PEX1, UEV1D-4, AT5G03900, CPD,
SK20, PMSR1, AT1G76110, AT1G69520, AT5G10750, AT3G21465, AT5G37750, AT4G06583, PP2-B11, AT2G22821, PUB38, NET3C, HP6, AT1G19970, MBP2, BSK9, cPT4, INDH, BFN1, SOBER1, CS26, AT5G18990, AT1G29870, AT2G44670, AT1G34630,
PDIL5-1, AT3G13350, AT1G30757, LWD2, AT2G23120, AT5G43790, SDH6, AT2G34530, VPS9A, MMH-1, CHR42, GGP1, ADF1, AT2G35859, AT1G48430, AT5G08270, SKU5, AT3G57760, AT3G51915, CSLD1, PAP26, RABE1e, AT5G19300, AT1G62320, BGLU44,
AT1G62301, AT1G79890, AT5G66270, AT1G09230, AT4G10600, PUB49, AT1G20970, AT5G08630, AT3G03460, AT3G24080, AT4G21770, AT3G03150, MIR403, NRPB1, AT5G52010, WAVE5, AT5G05510, AT1G29740, AT4G15953, AT5G59230, RIC3, XCP2, AT1G55590, AT1G28890, AT1G79210,
CML42, AT3G50030, AT4G21720, AT5G19540, AT5G02870, TT8, AT4G27657, AT3G05920, AT1G27050, AT5G44940, AT2G47895, PUB18, AT5G14540, ATNTH1, AT1G69710, AT2G37750, AT1G53290, AT4G36635, YLS5, AT5G64401, AT5G52370, AT1G55152, AT3G12440, AT1G49475, MYB12,
MEF8, AT4G01400, RABA5E, AT5G49470, AT1G06925, AT2G20613, AT3G58860, AT3G57220, AT5G55580, SPPL5, AT4G02555, CW9, AT3G57630, AT1G75530, AT1G15415, AT1G15430, AT2G33830, AT1G52790, 2-Cys Prx B, AT3G24542, AT1G02180, GATA12, AT1G10690, UBQ6, AT1G22720,
CP31B, AT1G02890, AT2G10340, ZIP6, AT1G36150, AT5G10010, AT4G04940, AT3G45880, AT1G75000, AT1G55210, AT3G11830, AT4G25370, AT5G22080, BRCA2(IV), AT3G41762, AT5G18540, PAD2, AT1G26761, RBL10, AT3G43110, AT4G13370, AIR9, AT5G65560, AT5G63080, AT4G01570,
ASP5, AT3G22540, AT2G34060, AT4G16900, SQE2, ABCE1, AT5G18220, AT1G54930, AT4G19890, HCC1, AT5G59900, ORC6, AT1G07795, AT1G47300, AT1G13780, ATDAD1, AT1G02670, HMGB5, SDT, AT2G21930, AT3G29080, AT3G60480, AT3G02740, TIP5;1, FLS6,
AT3G51980, UBC29, MGT7, AT1G71090, OFP12, PSD1, NIG, AT3G10130, CIPK7, AT5G20165, AT5G63070, AT1G19230, AT2G41770, AT3G60980, FRS2, AT1G78280, AT1G22630, AT5G15175, AT2G35290, AT5G48440, AT5G10900, AT2G05518, UGT85A2, ARI10, SCN1,
AT2G34585, FOP1, AT2G21780, AT5G38810, NRPB2, AT2G38430, CKX7, AT1G77420, AT4G34280, ACT11, AT1G48750, MSH7, AT3G59450, PFD3, AT2G47610, SURF1, AT5G04610, IQD23, AT5G10290, AT1G50290, AHG2, RUXF, AT3G44430, AT5G14030, AT3G58760,
ACOS5, AT5G55855, AT4G16260, IAA2, AT3G50651, AT3G06035, AT1G69900, AT1G74050, TRM27, AT4G24204, AT2G05752, AT2G35460, EXO70B1, AT3G13190, QWRF9, ABCF1, AT1G74780, EIF2 GAMMA, AT5G07630, AT2G20450, AT5G22480, AT1G79540, ORG1, LUL2, AT2G34990,
AT1G43245, ACD11, AT2G46308, AT3G10180, RRP41, AT1G06002, AT4G24070, AT5G60720, FES1, PAO3, TFIIIA, AT1G09320, FKBP15-2, AT1G29030, AT5G45230, AT3G48515, AT4G22760, AT5G67020, AT1G78730, AT4G14330, AT1G14650, AT1G77040, AT1G74570, SAG18, AT2G11015,
RAD5, AT3G57020, RACK1B_AT, ty2, RECQL2, ZAT6, AT1G20480, CI51, ATB' BETA, AT5G50830, AT2G38465, LIP1, AT2G11626, CALS1, ENODL15, AT2G35050, GCP4, GA3OX4, AT2G37020, AT1G54700, AT1G15230, AT1G71870, LSMT-L, HTB2, AT2G33847,
AT4G24880, AT5G24640, AT1G47380, AT1G06060, AT1G55140, NUP1, AT5G01970, AT2G37530, AT2G47710, AT4G10680, DAR4, AT1G79260, ATSAC1, AT1G18540, AT5G64170, HMA5, AT1G67760, AT4G32340, RLP54, AT3G63380, Y14, VMA10, HBP5, TOPP1, AT1G31150,
ARPC3, PLA2-DELTA, WRKY27, AT1G53780, AT4G28706, AT4G25870, AT1G16850, AT5G20600, AT2G25570, AT4G18375, AT1G33970, MEE38, ASF1B, AT5G01200, AT2G13422, AT1G55630, APC3, AT5G18900, AT5G62900, AT1G08800, EX1, AT4G21140, AT2G16200, AT2G14760, TCP-1,
AQI, MPK10, AT1G73325, AT4G27654, AT5G23250, AT2G45315, HDA18, AT2G36300, AT5G42320, FBA4, ROXY1, MGT9, AT3G02900, AT3G04990, AT3G05350, XXT4, RTL2, AT1G59675, AT5G05800, AT3G07540, AT5G13140, AT2G16245, AT2G28050, CHX20, ATBETAFRUCT4,
ORC5, AT5G06210, AT5G64150, AT3G46310, WOX11, NAC011, AT3G13225, AT2G42670, SCAR2, AT2G22110, ML1, SLP1, AMK2, MPPBETA, AT4G36750, AT5G22760, EXPB3, FLS1, AT1G14300, AT2G43590, PTP1, AT1G68070, UCP3, AT5G14120, PUM3,
AT3G06570, AT1G71528, AT2G14115, AT3G22490, AT5G58740, AT4G18422, AT2G20820, AT3G59850, AT3G62310, DEG6, PSRP2, AT1G47530, AT1G06720, IAGLU, CYP71B9, NTT, AT1G49032, NIR1, AT1G51840, SHW1, AT3G09595, AGY1, AT3G61390, HUB1, AT2G46915,
AT2G19740, GSTU5, AT1G77765, AT5G19350, AT5G63520, AAT, AT1G80250, AT5G24593, AT5G66250, AT5G05210, AT5G08075, AT2G39040, AT2G01310, AT4G11213, AT3G11591, AT4G17200, HSF3, AT5G66530, AT1G52380, AT2G32040, AT3G11450, PnsB5, IGMT1, AT5G64430, AT3G62080,
AT5G17180, BSH, UPS2, AT3G60260, AT4G27340, AT3G18230, UBC1, AT3G44280, PFA-DSP4, NHD2, pde194, CRR41, AT3G51890, AT4G38010, AT5G54067, AT1G03570, AT3G13175, THO5, ICME-LIKE2, RIE1, AT4G00893, AT3G26630, RBL1, AT5G07950, AT4G11040,
ERF10, ATOEP16-4, AT3G06440, AT1G15590, CIPK9, AT1G03935, AT5G59945, BEN1, AT1G72480, AT1G32520, AT1G04945, AT4G38215, AT2G07687, AT4G11300, SK5, AT5G47660, VAL3, AT4G31250, AT3G58570, AT3G55690, ATAB2, AT3G50430, AT2G20784, PTB1, FAR6,
AT1G48200, AT3G21330, AT4G31000, CYP96A2, GolS3, AT1G18440, RPL3B, AT5G14440, AT1G75890, AT1G36070, STL2P, RDUF2, EMB2730, AT4G30310, TT5, CLE1, AT2G05755, NUDT2, PDE247, RBL, AT2G40700, AT1G66620, MES5, AT1G22651, EMB2804,
AT2G01554, CLE14, AT3G61105, TPR14, AT3G01620, AT5G44770, AT1G33080, AT1G19960, AT4G32790, AT1G75335, CLE41, AT1G53633, AT1G06750, YSL4, AT1G71370, AT2G20250, AT4G39520, TCL1, AT1G27000, AUG7, AT4G00990, AT3G15357, AT5G55210, AT3G20220, AT5G61865,
SGT, AT5G52070, GC2, PKT4, AT3G12502, AT5G65960, AT3G44620, AT5G58340, GEK1, EFE, AT2G35450, SVR7, AT5G27990, ACP4, AT1G50380, ELC, AT4G33560, TL29, EMB2788, AT3G51190, AT1G70400, AT4G30040, AT4G02820, AT1G23410, AT4G19900,
AT5G05200, AT3G02080, AT4G10730, PIN6, AT2G47370, AT1G11185, UBC32, AT3G01325, AT1G24050, AT5G06110, AT5G65650, AT1G09160, AT5G06280, AT1G70640, AT2G46290, AT5G03350, EPC1, CFIM-25, NMD3, AT4G11410, AT1G59850, AT5G52800, AT3G25855, FEY, SD3,
SAMBA, AT3G52630, AT3G56020, FMN/FHY, MEF18, CSD3, BAG4, LHB1B1, SIGF, AT4G11216, AT4G34180, PPCK1, AT5G15220, PHR1, CHX3, AT3G11600, AT1G67530, PPa5, AT2G18200, AT3G56230, AT2G14900, AT1G62181, AT2G26355, PAI1, CKS2,
AT1G64650, AT4G28290, AT4G22940, CCT2, AT1G57610, EXL3, MT1B, MAN1, AT2G01410, MBD6, AT5G40250, TIF3H1, AT5G17280, AT2G22530, MKK9, GSK1, COL3, AT2G47870, AT1G20810, AT5G38820, AT2G45620, AT4G16970, AT1G07590, FtsHi1, RGF6,
LON3, AT2G18980, RSH2, AT3G09410, AT1G62730, AT1G62530, AT2G46995, AT1G23560, AT4G01200, AT5G45410, AT1G28700, CLE13, AT1G08340, AT5G02370, AT3G48140, AT3G26820, AT3G44704, RAP2.9, GRP19, RIC7, NRAMP1, GLIP6, TUB7, CKB1, AT1G06270,
AT5G66970, AT3G08630, AT2G34280, AT4G00005, FUT12, AT2G04680, AT1G69020, AT3G09050, ATHSRP54A, AT5G51440, HAM1, AT5G18850, HCF109, AT3G02650, AT5G08505, CLE40, RPL3P, AT5G61630, TOM40, AT1G19720, UDG4, AT5G56480, AT5G14590, AT1G49405, GRP20,
HSFA1D, GAMMA CA1, ABCI18, ANN5, DGK5, EXPA24, PUM13, AT1G20290, NOF1, AT3G43150, AT4G00520, AT1G07476, AT2G17970, KNAT6, AT5G11970, OS9, U6-1, DDL, AT2G41225, AT2G10608, SIP4, HB-1, ATS1, AT5G62650, MLO10,
XXT3, AT2G22270, ILP1, AT5G01940, AT5G41670, AT3G26470, PLDEPSILON, AT5G02220, PDF1.2b, AT2G34210, AT1G17520, AT1G14225, UGLYAH, AT4G14420, MLO6, DAD1, AT1G12470, AT1G06960, AT3G51870, CBL9, AT2G41380, AT3G11460, AT3G61100, AT1G50440, AT1G75717,
TPPI, AT2G41550, AT1G79290, GSTU10, AT5G33330, ORP1A, AT1G14970, AT3G30845, AT5G54300, AT3G01760, IMPA-5, CDC6, PRA7, AT1G13570, FRS3, AT1G36942, AT1G05380, ANT1, GATL3, AT4G16710, AT1G76570, MYB68, AT1G76405, AT1G57660, AT5G03100,
AT2G01690, AT3G07670, scpl40, CJD1, AT1G74370, AT5G44680, AT5G59070, AT2G35075, ARP6, AT5G55600, AT3G04820, SYP72, AT3G27110, DEX1, PDF1B, AT3G50910, AT1G01760, AT3G11560, AT5G64572, PEX10, MAA3, AT3G27600, AT1G53560, AT4G21780, AT5G60730,
AT3G03000, SYN1, TPS14, AT5G40490, ECR1, ATARD2, AT3G63006, AT4G00030, AT5G05670, SLG1, AT4G37090, AT2G47020, TIC21, PLAT3, AT3G57100, AT5G24060, AT3G09280, AT1G06760, AT5G52960, KUF1, AT2G46900, IBR10, EPS1, AT4G28362, AT2G33735,
ZFP10, AT5G04840, MORF4, AT4G39364, DEG11, AT1G08870, AT1G52325, TAF15b, AT2G17860, ANNAT8, AT3G09160, DOF4.3, CRK32, AT5G39493, AT2G36950, AT5G63820, AT1G58420, AT4G15520, AT5G55360, PP2-A14, AT3G62710, AT4G15810, COBL2, EER4, AT3G15160,
AT4G17760, AT1G50980, AT2G21760, AT5G64180, AT3G54360, PIP1A, AT1G24267, AT3G02420, AT1G78895, AT5G63200, TIM23-2, AT5G66090, PMSR3, AT1G04625, AT1G55160, AT5G07040, ATPUP13, AT1G20070, MIR870, AT5G44490, AT2G28990, AOX1C, AT1G34020, AT1G16480, UBQ5,
AT4G13170, AT1G72500, AT1G25422, AT5G56800, ZFWD1, AT5G45700, RD20, AT2G20725, AT5G54560, LIN2, AT1G18485, MYB92, AT5G35640, AT2G28460, APS3, AT1G71730, AT1G09910, GSTU6, AT1G62350, PCNA1, AR781, CLT2, AT5G34930, AT2G32600, REV7,
AT5G22730, AT5G65570, UGT71B8, AT4G15980, AT3G61680, ABCI1, SWI3C, AT1G24310, ICK3, PMP22, AT3G14280, AT3G14185, NF-YC9, CPNIFS, FRO3, AT5G66060, WOX2, AT4G05091, AT2G17740, AT1G15150, AT1G63420, SDH2-2, AT2G17920, RWA1, AT3G02430,
AT3G63360, RIN4, AT3G09035, LTA3, AT5G57200, AHP2, AT5G22620, AT2G17705, AT1G15930, AT4G38120, AT3G15180, CRK24, RNS3, AT4G16215, AT4G39530, MPL1, AT5G13845, AT5G24790, AT1G80245, AT2G05914, AT1G20410, AT5G55131, UMAMIT6, AT3G53670, SK18,
AT5G26720, PRP40B, AT4G38560, FTSH11, AT1G73090, AT3G32940, HCS1, AT5G64541, ABCB2, AT5G11730, AT4G32360, AT5G60820, AT3G04000, AT5G12220, AT1G70620, AT2G03020, AT3G10780, AT5G59210, PRA1.B3, AT5G12890, UBP7, PSBO1, AT4G35530, PQL3, AT4G01860,
AT5G47860, PR4, MSL6, AT2G20930, AT5G60964, AT2G30830, ASPGA1, PDCB5, AT5G37840, AT3G03290, AT1G68500, AT2G42240, AT2G38710, AT1G64490, AGD6, PDF1.2, AT1G19210, AT4G21300, CalS7, AT5G57070, AT3G55430, LFY, AT5G27460, OEP37, ABC1,
AT3G46750, CCS, AT4G32272, ATSRL1, NHX6, AT5G35375, AT3G14200, AT5G08415, AT1G35780, AT4G11393, AT3G02810, AT1G64260, AT4G16060, AT2G41400, AT1G76700, AT5G59770, AT2G19350, AT4G34215, CNX3, ROS3, AT5G19370, ROC3, MGT4, AT5G38400, AT3G24710,
AT4G20030, MAC5A, AT3G44428, AT5G05480, AT2G24255, AT4G27852, AT2G44255, AT2G15110, ROC1, AT1G73390, FKD1, AT3G61370, AT1G05925, AT2G04920, AT4G03620, MC7, EMB2261, bHLH39, AT1G23390, AT2G34050, AT2G48130, TOE2, AT4G23840, AT5G01010, AT1G09590,
MAPKKK7, AT3G63003, AT5G55290, AT5G05880, AT1G15045, AT2G29500, AT3G24860, ACI1, NRPD4, AT5G07315, AT4G38401, AT1G75210, AT1G59570, AT5G45095, AT2G43340, PHT1;9, AT1G47470, AT4G15020, GAUT3, SPPL4, AT1G23030, AT3G45050, CNGC6, PMT5, AT5G62570,
AT3G05570, RH20, AT4G12740, CMT2, AT2G43550, DOF4.5, FER, AT5G10340, AT4G13720, AT2G17670, AT3G58470, ALE1, AT1G53163, COL2, AT4G37530, AT4G29700, AT3G54100, AT5G06480, AT4G04790, NAGS2, PRHA, AT1G05205, AT4G39930, AT5G02060, AT1G18830,
AT3G57310, AT5G08450, AT5G57625, AT4G09830, CAX7, AT2G16020, PYL13, AAE14, AT2G44640, AT5G11840, PIP5K3, PYL3, AT1G11145, MBD8, TOM2B, FUT13, HKL1, PFL, AT5G52380, AT3G58480, AT3G51990, AT5G14600, IQD19, TMN7, IAA5,
NERD, PATL2, PHB5, AT1G11655, AT2G20550, ASA1, AT1G52800, EXO70B2, DHAR1, LSF1, AT3G47680, AT1G24600, AT1G14430, CYSB, AT3G05700, AT4G31460, AT1G24610, EXP3, AT3G17920, AT1G08750, AT3G09760, AT2G31271, AT5G53850, AT5G60963, GNL2,
AT2G37980, RPS5A, AT1G15530, AT2G05410, AT2G04090, SGP1, AT3G17780, AT1G76510, AT4G00985, AT5G14690, AT3G17770, AT4G32110, PIP2;4, GSTF6, AT3G20555, AT4G22660, AT2G43780, AT1G23660, PGR3, AT4G27270, AT2G06906, AT2G08986, AT2G42450, AT4G32285, AT1G71840,
AT1G33440, DGL, AT5G13600, AT2G45120, ADT2, AT5G65925, DRS1, AT4G17560, AT3G54366, LPA66, AT2G17530, AT1G17850, ERF38, AT2G34970, AT4G38540, AT3G23760, AT1G77680, AT4G28060, AT2G07521, AT5G24710, AT2G43870, AGC1.7, CPK16, AT4G38940, AT4G24110,
HD1, AT1G18210, AT2G28790, AT1G22730, AT1G56670, AT5G20670, HS1, PATL1, PMS1, AT4G24310, AT5G47300, AIM1, AT4G38932, AT1G70350, AT2G46190, AT4G37480, AT5G67640, SYNC1, ESM1, AT4G27880, SECA2, AT2G29510, RPF1, AT5G55870, ATSAC1B,
AT1G52415, ABCG5, EDA4, AT3G08530, MCC1, AT1G17350, VIP1, LBD37, MAP65-7, AT4G15660, NS1, TDP1, PMD2, AT1G52220, CYP706A2, CDPK6, HDH, MYB4R1, GAMMA-TIP, DDB1B, BIG, CCR2, ACBP1, AT3G53470, ERO2,
RCD1, EDA7, AT1G60420, CSLG3, AT2G41980, MEF9, YUC10, STZ, ADA2A, AT1G76400, AT1G32260, AT1G48280, AT5G59530, ADS2, AT3G12590, MEF19, AT1G53625, AT1G24040, SDH8, AT4G10950, PRL1, AT1G02060, AT2G07290, AT5G26680, SCPL51,
AT5G06755, sks5, AT4G33500, RPL24, AT3G22230, UMAMIT11, AT1G74470, AT5G03380, EMB1873, AT1G21610, AT5G22160, TUB5, AT3G59068, AR401, AT3G22920, AT5G10390, NARA5, ULI3, AT4G10500, AT5G13070, COV1, AT1G80510, TIP, AT2G45860, AT4G28564,
AT2G23118, UBC18, NTRB, AT3G04903, AT1G23650, AT2G20835, PKS2, AT2G31440, AT2G24592, SK2, AT1G19130, AT3G28370, EMB1968, AT4G09580, AT5G56260, AT1G18270, AT1G11390, AT5G17150, AT3G55680, AT2G31800, AT5G31412, AT1G18940, AT5G44495, RAD23C, DECOY,
RST1, AT4G06599, SUVR4, AT5G05965, AT5G07675, UMAMIT40, AT4G22666, AT2G47100, APRR4, AT5G66820, AT1G62422, AT2G21640, TPR15, TET12, AT3G56730, RRA3, AT3G09480, MIR773a, AT5G55670, IRT2, CGR3, AT2G39260, KCS7, IAR4, AT1G75295,
AT1G76965, AT2G30120, BT2, TAF12, LCD, AT3G48600, AT3G27884, AT1G54290, EDA21, MYB51, GLIP4, AT3G58980, PRMT4A, PnsL1, PSBP-2, AT2G37510, EBS5, KCS10, AT2G41750, AT1G34510, AT3G12585, PRA1.F4, ProT3, AT3G09040, MEB1,
HMG, AT5G61350, AT5G64090, AT3G02030, AT2G07280, AT1G03810, AT1G12300, TLP9, VPS15, AT1G14310, AT1G33840, RPS15AD, MSH4, AT2G41473, LPA3, AT1G13820, AT5G07900, STR16, AT5G52940, AT4G29110, AT2G21530, AT2G47844, EMB2423, AT3G50895, AT1G21780,
AT5G21125, AT4G00895, AT3G02190, AT3G61170, AT5G51770, UVI4, AT2G17170, AT4G03030, AT5G60680, CYP71B21, AT4G30760, AT4G37520, AT4G02465, RLP30, TLP7, ACO2, AT3G04230, AT5G54569, AT1G21770, AT4G33910, NATA1, AT5G04910, AT5G64160, AT5G55720, AT3G59840,
AT4G02360, SFC, SDG40, AT2G38995, CRT3, AT4G38405, LAP3, TRM9, GIS, AT5G56900, AT1G67130, AT5G67510, AT2G32415, AT3G19520, AT1G14205, SKP2A, AT3G30320, GCL2, AT5G13410, AT5G16230, UGT71D1, DRM2, PHT1;3, AT1G13380, FP3,
AT3G60310, AT3G13910, PYL10, AT1G14910, AT4G25730, AT5G05370, SEC10, AT3G02690, AT4G17940, AT5G15260, TRXF1, PTAC15, EMB2296, FBR12, PNM1, AT1G07450, U2B'', AT1G11220, AT1G73940, MIR405b, AT3G41979, SPL2, AT3G05110, AT3G49055, NAC015,
AT3G27230, GRX4, AT1G73470, AT4G16790, AT5G40410, FIB1, AT4G26390, UBP6, AT4G15000, AT5G51195, PRA1.G1, GRF7, AT4G16563, MAC5C, AT1G20460, AT4G31010, AT1G30755, AT1G50190, AT1G23830, U2A', BG1, RALFL21, ANK, AT5G10625, AT4G16915,
BPS2, AT2G17280, AT5G23110, AT5G41860, AT5G06810, UCH3, AT1G04778, AT1G32630, DHS2, AT2G35730, AT3G27250, AT1G07170, AT4G40042, AT1G66610, AFP2, WRKY48, AT3G60730, AT1G09645, ADL6, MAP65-5, AT4G03460, DI21, AT1G15890, PP2A, AT3G11825,
AT3G03160, AT3G57580, AT4G38552, AT2G35345, AT2G04390, AT1G11040, DCL2, AT5G25450, NF-YA1, AT2G33855, AT3G19870, AT5G26840, ATGSTF13, AT1G69480, TPK2, DRP4A, AT1G73920, MORF6, AT5G42280, AT5G65340, AT2G44500, AT5G26600, AT5G04710, SPPL3, AT1G73970,
LBD22, NACA3, AT1G63240, AT2G29770, AT4G09587, AT2G11005, LACS6, AT5G19030, AT1G49730, CRK, AT2G28480, AT2G36320, EMB1687, AT5G28090, emb1473, ASG4, AT4G25550, SYP132, AT3G54070, AT5G01881, RRA1, AT3G47030, PPT1, AT1G51310, AT5G66005,
AT5G55350, CYP71A19, AT5G06750, FZL, AT5G44230, FIB, PTR6, AT3G23550, AT2G41150, OFP13, ATRPAC42, GLR1.3, AT1G75200, G6PD6, AP4.3A, AT3G58020, ABCB21, AT1G04810, AL5, AT1G29660, AT1G63980, RGLG3, AT1G51720, TRZ3, AT2G21080,
SQS2, UMAMIT43-psi, FAC19, GC5, AT5G22180, AT4G35655, AT4G28005, AT5G57580, NAC032, AT1G33880, HSFA1E, GH9B1, AT5G38750, WRKY26, AT4G28770, AT4G34310, AT4G39795, AT4G15940, AT1G04445, AT2G26340, TGA1, DG1, NPQ4, PUB9, AT1G47271,
AT2G41780, AT1G73570, ChiC, AT3G50420, AT5G22430, AT5G48770, EMB3137, AT3G53170, AT2G26720, AT3G09730, AT5G07360, AT3G13740, AT2G02410, RIC6, MYB102, AT2G01300, AT1G30515, AT5G47380, AlaAT1, BGLU43, AT4G37130, MT1C, AT5G13340, RUS1, AT5G37485,
AT2G17660, AT2G16019, AT4G36530, GN, CHX18, AT2G29430, IMS1, AT3G44784, TOM6, PERK6, AT5G22450, AT5G55050, AT3G10405, AT5G35631, AT5G03820, AT5G26080, AT4G34840, NHD1, AT1G60700, AT5G09655, AT2G20495, AT5G18407, UGT73C1, AT4G13550, AT2G27590,
AIL7, HB18, AT1G78750, AT5G35580, AT5G26960, TIM50, AT5G08510, AT5G05550, AT4G26880, IQD20, AT4G15010, AT4G34412, HSF1, AT5G61345, CYCA3;4, AT1G45180, POK2, AT1G60760, AT3G45443, FLA2, AT3G08750, AT3G55720, Cand6, AT5G66150, CYP96A3,
AT2G47550, AT2G37500, FCLY, AT5G18210, AT2G42920, AT4G19010, AT2G20740, VTI13, HTB11, AT3G06630, SARA1A, RAE1, AT5G53880, AT3G57590, AT5G58480, PHT1;7, AT5G51900, AT3G52210, AT3G05937, AT3G25099, AT5G06010, PRF3, AT5G18755, GSL12, AT3G50790,
AT2G33793, ARIA, GLIP5, AT1G74060, AT1G31335, AT3G01210, AGF2, AT2G02400, AT1G71780, AT2G21090, AT2G05060, CYP702A8, CRF6, AT2G47250, AT1G34160, AT2G31862, LOX4, AT5G38850, AT2G22425, SLD2, MIR405a, AT2G31018, XCT, ABCB15, LBA1,
AT1G75490, AT5G40690, AT2G28450, TIP2, AT1G14940, AT3G44830, AT2G46930, AT4G05095, STT3B, AN, AT1G50740, AT3G04490, AT3G02880, DMR6, DEG2, AT3G54630, AT1G64210, LD, ABCG34, AT3G03610, AT1G53820, AT5G09670, AT2G22600, AT3G06600, AT4G29980,
AT3G27630, AT3G02645, AT2G24060, BAM5, SP1L5, UGT85A4, AT4G33180, AT5G08350, AT3G22980, AT4G29990, MYB27, TOM22-V, AT1G11740, AT4G12382, UPL6, CESA10, TEM1, AT1G66130, LGT9, OMR1, AT2G26030, AT5G42200, BT4, AT4G16490, AT3G03350,
AT3G13277, AT3G32930, CUTA, AAC1, AT4G35380, AT1G17130, AT5G25790, AT4G28230, MPK6, SRG3, AT3G08670, AT2G20870, SRS7, AT1G29250, AT3G02390, AT1G44160, AT1G03400, CKX3, AT2G41610, ABCB9, BET9, AT4G20160, MORF1, AT3G15250, AT5G63085,
AT2G24410, CYP79C2, AT5G07770, AT1G03520, APM1, AT2G41705, AT1G70630, AT4G12820, AT2G32840, CNX5, ACBP5, PI4K GAMMA 7, PEX3, AT2G32160, RER1, SR45a, AT2G23970, AT1G80690, AT5G67490, AT3G29375, CYP96A13, ACBP4, AT1G64890, AT5G14580, AT5G18404,
TIM9, AT1G66660

Family: AP2EREBP
GEO sample: GSM1925126
